# Wolf-Hirschhorn syndrome

Organism: Rattus norvegicus
Source: Alliance of Genome Resources disease annotations
Evidence codes: IEA electronic annotation

A chromosomal deletion syndrome that is characterized by distinct craniofacial features, hypotonia and intellectual disability and has material basis in a hemizygous deletion of chromosome 4p16.3.

Associated genes (4):
- Fgfrl1 (fibroblast growth factor receptor-like 1): implicated via orthology, IEA based on Fgfrl1 (Mmu)
- Letm1 (leucine zipper and EF-hand containing transmembrane protein 1): implicated via orthology, IEA based on Letm1 (Dme), MDM38 (Sce), YLH47 (Sce)
- Letm2 (leucine zipper and EF-hand containing transmembrane protein 2): implicated via orthology, IEA based on Letm1 (Dme), YLH47 (Sce)
- Nsd2 (nuclear receptor binding SET domain protein 2): implicated via orthology, IEA based on Nsd2 (Mmu)

Identifier: DOID:0050460
Synonyms: 4p deletion syndrome; 4P PARTIAL MONOSOMY SYNDROME; 4p- Syndrome; CHROMOSOME 4p16.3 DELETION SYNDROME; chromosome 4p deletion syndrome; Chromosome 4p Monosomy
Parent terms: is a chromosomal deletion syndrome; is a Multiple Abnormalities
